Organism: Homo sapiens
Source: DISEASES (Jensen lab), knowledge channel; confidence from 1 to 5

Genes annotated directly (1):
- AKR1D1 (aldo-keto reductase family 1 member D1): confidence 5, MedlinePlus

Term: congenital bile acid synthesis defect 2
A congenital bile acid synthesis defect characterized by rapid progession of severe cholestatic liver disease, decreased levels of chenodeoxycholic acid and cholic acid in the serum and urine, and malabsorption of fat and fat-soluble vitamins that has material basis in homozygous or compound heterozygous mutation in the AKR1D1 gene on chromosome 7q33.
Identifier: DOID:0111069
Synonyms: AKR1D1-RELATED CONDITION; AKR1D1-RELATED DISORDERS; Bile acid synthesis defect, congenital, 2; CBAS2; cholestasis with delta(4)-3-oxosteroid 5-beta-reductase deficiency; congenital bile acid synthesis defect type 2 (CBAS2)
Parent terms: is a congenital bile acid synthesis defect
